Cortex layer 6 pyramidal cell, Brain
Mus musculus, CellMarker 2.0

Papers: Scalable analysis of cell-type composition from single-cell transcriptomics using deep recurrent learning. Nature methods 2019 (PMID 30886411)
Tissue: Brain
Condition: normal

Marker genes (2):
- Six3 (sine oculis-related homeobox 3): experiment (PMID 30886411)
- Syt6 (synaptotagmin VI): experiment (PMID 30886411)
